Organism: Sus scrofa
Source: Gene Ontology annotations
Aspect: biological process
Evidence codes: IEA electronic annotation

Genes annotated directly (1):
- SRI (sorcin): involved in, IEA

Further genes annotated to more specific terms (7):
- NEUROG1 (neurogenin 1)
- ACTN3 (actinin alpha 3)
- CAMK2G (calcium/calmodulin dependent protein kinase II gamma)
- TIFAB (TIFA inhibitor)
- HRC (histidine rich calcium binding protein)
- GRK2 (G protein-coupled receptor kinase 2)
- AKAP6 (A-kinase anchoring protein 6)

GO term: regulation of relaxation of muscle
Any process that modulates the frequency, rate or extent of relaxation of muscle.
Identifier: GO:1901077
Parent terms: is a regulation of muscle system process
Regulates: regulates relaxation of muscle
Child terms with annotated genes: negative regulation of relaxation of muscle (4); positive regulation of relaxation of muscle (1); regulation of relaxation of smooth muscle (1); regulation of relaxation of cardiac muscle (3)
